microRNA set: channel activity
Species: Mus musculus
Database: miEAA, miRPathDB GO Molecular function mature

microRNAs (10):
- mmu-miR-148a-3p
- mmu-miR-148b-3p
- mmu-miR-151-5p
- mmu-miR-152-3p
- mmu-miR-1960
- mmu-miR-323-3p
- mmu-miR-33-5p
- mmu-miR-488-3p
- mmu-miR-582-5p
- mmu-miR-669g
